exon-exon junction subcomplex mago-y14
Bos taurus, Gene Ontology annotations

Component of the core exon-exon-junction complex (EJC). Fairly conserved in eukaryotes; in Drosophila, consists of the Mago and Y14 (tsunagi) gene products. Important for coupling nuclear and cytoplasmic events in gene expression. Inhibits the ATPase activity of eIF4AIII (Q9VHS8) to ensure a stable association of the EJC core with the mRNA.

Identifier: GO:1990501
Synonyms: exon junction subcomplex MAGOH-Y14; MGN-RBM8A complex
Parent terms: is a exon-exon junction complex; is a ATPase inhibitor complex
Aspect: cellular component
Evidence codes: IBA biological aspect of ancestor; IEA electronic annotation

Genes annotated directly (2):
- MAGOHB (mago homolog B, exon junction complex subunit): part of, IBA
- MAGOH (mago homolog, exon junction complex subunit): part of, IBA; IEA
